Organism: Candida parapsilosis CDC317
Source: Gene Ontology annotations
Aspect: biological process
Evidence codes: IEA electronic annotation

Genes annotated directly (1):
- CPAR2_407570 (uncharacterized protein): acts upstream of or within, IEA

GO term: siderophore-iron import into cell
A process in which iron (Fe3+) is solubilized by ferric iron-specific chelators, known as siderophores is imported into the cell by transmembrane transport or endocytosis.
Identifier: GO:0033214
Synonyms: iron assimilation by chelation and transport
Parent terms: is a import into cell; is a siderophore-dependent iron import pathway; is a iron coordination entity transport
